pectoralis
Mus musculus, Alliance of Genome Resources curated wild-type expression

Identifier: EMAPA:35670
Parent terms: is a pectoral girdle and thoracic body wall muscle
Child terms with annotated genes: pectoralis major (11); pectoralis minor (11)
Aspect: anatomical structure

Genes expressed here (20):
- Myh1 (myosin, heavy polypeptide 1, skeletal muscle, adult): (TS28, RT-PCR) PMID:12547197
- Tmed2 (transmembrane p24 trafficking protein 2): (TS28, RT-PCR) PMID:36627242
- Wfikkn1 (WAP, FS, Ig, KU, and NTR-containing protein 1): (TS28, RT-PCR) PMID:31960486
- Gata4 (GATA binding protein 4): (TS28, northern) PMID:8455608
- Mstn (myostatin): (TS28, northern) PMID:9139826
- Pitx2 (paired-like homeodomain transcription factor 2): (TS28, knock-in reporter) PMID:17166778
- Cacnb1 (calcium channel, voltage-dependent, beta 1 subunit): (TS28, RT-PCR) PMID:36627242
- Myo18b (myosin XVIIIb): (TS28, RT-PCR) PMID:12547197
- Myl1 (myosin, light polypeptide 1): (TS28, northern) PMID:8754853
- Nebl (nebulette): (TS28, RT-PCR) PMID:36627242
- Slc25a3 (solute carrier family 25 (mitochondrial carrier, phosphate carrier), member 3): (TS28, RT-PCR) PMID:36627242
- Fhod3 (formin homology 2 domain containing 3): (TS28, RT-PCR) PMID:36627242
- Akap9 (A kinase anchor protein 9): (TS28, RT-PCR) PMID:36627242
- Rock1 (Rho-associated coiled-coil containing protein kinase 1): (TS28, RT-PCR) PMID:17606625; (TS28, northern) PMID:17606625
- Myh7 (myosin, heavy polypeptide 7, cardiac muscle, beta): (TS26, immunohistochemistry) PMID:17584907
- Rock2 (Rho-associated coiled-coil containing protein kinase 2): (TS28, RT-PCR) PMID:17606625; (TS28, northern) PMID:17606625
- Myh4 (myosin, heavy polypeptide 4, skeletal muscle): (TS28, RT-PCR) PMID:12547197
- Casp3 (caspase 3): (TS22, immunohistochemistry) PMID:35557949
- Adamts5 (ADAM metallopeptidase with thrombospondin type 1 motif 5): (TS22, immunohistochemistry) PMID:19250981
- Ank3 (ankyrin 3, epithelial): (TS28, RT-PCR) PMID:36627242

Further genes annotated to more specific terms (10):
Cldn11, Syt1, Pygm, Chrng, Acyp2, Foxo1, Gpr83, Sema6b, Tmem14c, Btbd3
